GO term: silver ion transmembrane transporter activity
Species: Canis lupus familiaris
Database: Gene Ontology annotations
Description: Enables the transfer of silver (Ag+) ions from one side of a membrane to the other.
Identifier: GO:0015080
Synonyms: silver transporter activity
Parent terms: is a transition metal ion transmembrane transporter activity
Aspect: molecular function
Evidence codes: IEA electronic annotation

Genes annotated directly (1):
- SLC31A1 (solute carrier family 31 member 1): enables, IEA
